# MP_ABNORMAL_CEREBELLUM_EXTERNAL_GRANULE_CELL_LAYER_MORPHOLOGY

Organism: Mus musculus
Source: MSigDB 2026.2.Mm, Mammalian Phenotype Ontology

any structural anomaly of the transient layer of the cerebellar cortex present during development which is composed of the dividing and migrating granule cells

Members (54):
Fbxo41, Foxp2, Plxnb2, Casp3, Ptf1a, Ass1, Rora, Cacna1a, Neurog2, Sun1, Pax6, Unc5c, Reln, Marveld1, Plcb4, Neurod4, Shh, Pomgnt1, Srrm3, Gli2, Rpl27a, Nr1d1, Myh10, Pex2, Gpr37l1,
Lmnb2, Cend1, Dner, Bdnf, Mid1, Cxcr4, Cxcl12, Thra, Cadps2, Rogdi, Kcnj6, Grid2, En2, Ccnd2, Pura, Gas1, Astn1, Chmp1a, Egfr, Tbata, Scn8a, Tmem176b, Atoh1, Lgi1, Serpine2,
Galt, Fkrp, Inpp4a, Acp2

Exact source: MP:0000872
